Compounds and their targets, Probes & Drugs
Organism: Homo sapiens

PD215987: BRD4 (cellular pActivity 6.72)
PD215995: BRD4 (cellular pActivity 6.72)
PD216289: BRD4 (cellular pActivity 6.74)
PD142952: BRD4 (cellular pActivity 6.76)
PD215920: BRD4 (cellular pActivity 6.79)
PD216287: BRD4 (cellular pActivity 6.87)
PD142958: BRD4 (cellular pActivity 6.89)
PD120545: BRD4 (cellular pActivity 6.9)
Y06137: BRD4 (cellular pActivity 6.92)
Y06036: BRD4 (cellular pActivity 6.99)
PD155612: BRD4 (cellular pActivity 7.0)
PD216285: BRD4 (cellular pActivity 7.01)
PD216293: BRD4 (cellular pActivity 7.05)
PD215918: BRD4 (cellular pActivity 7.06)
PD155884: BRD4 (cellular pActivity 7.07); VHL (cellular pActivity 6.87)
PD215922: BRD4 (cellular pActivity 7.08)
PD216297: BRD4 (cellular pActivity 7.21)
PD216295: BRD4 (cellular pActivity 7.22)
PD155880: BRD4 (cellular pActivity 7.26); VHL (cellular pActivity 6.36)
PD172942: BRD4 (cellular pActivity 7.32); CRBN (cellular pActivity 7.04); BRD2 (cellular pActivity 7.97)
A1874: BRD4 (cellular pActivity 7.5); MDM2 (cellular pActivity 7.5); VHL (cellular pActivity 7.64)
PD216199: BRD4 (cellular pActivity 7.51)
PD172972: BRD4 (cellular pActivity 7.63); BRD2 (cellular pActivity 7.97); CRBN (cellular pActivity 7.77)
A743: BRD4 (cellular pActivity 7.64)
BETd-246: BRD4 (cellular pActivity 7.66)
PD155878: BRD4 (cellular pActivity 7.74)
PD215993: BRD4 (cellular pActivity 7.8)
PD216007: BRD4 (cellular pActivity 7.8)
PD216011: BRD4 (cellular pActivity 7.8); VHL (cellular pActivity 7.8)
dBRD4-BD1: BRD4 (cellular pActivity 7.85)
PD141230: BRD4 (cellular pActivity 7.92)
PD216575: BRD4 (cellular pActivity 7.95); CRBN (cellular pActivity 7.27); DDB1 (cellular pActivity 7.27)
PD216577: BRD4 (cellular pActivity 7.95); CRBN (cellular pActivity 7.43); DDB1 (cellular pActivity 7.43)
PD155616: BRD4 (cellular pActivity 8.14)
PD215916: BRD4 (cellular pActivity 8.21)
ZXH-3-26: BRD4 (cellular pActivity 8.3)
dBET70: BRD4 (cellular pActivity 8.3)
PD216484: BRD4 (cellular pActivity 8.33); CRBN (cellular pActivity 8.33)
PD215989: BRD4 (cellular pActivity 8.4)
PD141231: BRD4 (cellular pActivity 8.43)
